Gene set: esophagus squamous cell carcinoma
Species: Homo sapiens
Database: Harmonizome dataset DISEASES Text-mining Gene-Disease Association Evidence Scores
Description: An esophageal carcinoma that derives_from epithelial squamous cells located_in the esophagus. (Human Disease Ontology, DOID_3748)
Set type: disease
Association: gene-disease associations from automated text-mining of biomedical literature
Measurement: association by text-mining

Genes (45):
RPL28, KLK7, SBK1, RPL7P32, RPL7, RAB11A, FOXN1, LY75, TPM2, AKR1C2, NUMB, AXIN1, SFRP2, CTNNB1, PRDX1, GYPE, GP6, GP5, EIF4E, RUNX3, S100A4, CDKN2A, ABO, BTRC, APC,
FHIT, ABCC3, SMUG1, TPM1, KRT14, RUNX2, CDH1, RAB3D, MMP13, TP53, EIF2AK3, PTGS2, SFRP5, SFRP4, IGF2, WIF1, AXIN2, SFRP1, DKK1, EGFR
